ZNF519 (zinc finger protein 519)
Homo sapiens, ChEA3 tissue library, circulatory

Content: genes co-expressed with the factor in samples of this tissue

Co-expressed genes (300):
PPP2R2B, ARHGAP15, DELEC1, C6orf163, ACADSB, CCDC7, RP11-33B1.1, ACSM2B, RALGAPA1, ZNF37BP, FAM47E, CPN2, YAF2, WHAMMP3, HLA-L, ANKAR, GOLGA2P5, POLR1HASP, BCLAF3, RP11-153M7.3, ZNF675, TMEM161B, TRIM52, HTN1, AC009060.1,
TUT4, GALR1, GABPB2, RASEF, KIAA2012, SACK1F, ZNF141, TMC2, PLGLB1, MTO1, SLFN12L, UNC13C, DENND1B, ADGRG2, CTD-2554C21.2, SYNE2, EFCAB6, C2orf92, ZNF736, CDKL5, ANKRD44, AC073333.1, CYP46A1, MTRFR, CCDC122,
C2orf81, ZNF347, MGAT4C, C8orf34, RERG, SERPINA10, LASP1NB, OLA1P3, SPDYE1, SLC14A2, PPP5D1P, AP002962.1, ALG11, OR11A1, NXNL2, SPN, CCDC125, CCDC30, TEX35, SPATA6L, SIDT1, ADH4, LINC02898, NIBAN3, NPIPB4,
BRAF, GPR82, AKR1B15, ODF2L, TRAPPC3L, UGT1A1, FGF13, RPAP2, NOPCHAP1, CCDC66, KCNB1, AL596220.1, HELB, POU5F2, REL, PGBD2, BMS1P1, GADL1, BLOC1S6, ACSM2A, PCDHA4, TRIM4, CCDC171, ZNF793, MOB3B,
CYP2C9, TLL2, DDHD1, GCSAML, CSPP1, AC024560.3, FTO, CCDC200, ANKLE1, ZNF283, RP11-1023L17.1, ZNF670-ZNF695, STK33, EPPIN, NPAP1, ZNF44, DOK6, KANSL1L, ZNF814, SFMBT2, NWD1, ZNF37A, KLF8, ANKUB1, TMEM236,
ACSBG1, SLC27A5, VNN3P, TPH2, ATP10B, C4BPB, EYS, CAPS2, CFAP69, PTH2R, LHFPL5, CYB5R5, INO80D, UNC80, AL136097.1, EFCAB3, MAGI2, ZNF480, SPEF2, TERF1, SHPRH, ZNF483, CLN5, ABHD12B, PUS7L,
SECISBP2, ZNF439, SETD2, RORA, KLRD1, C2CD3, PTGR2, TEX9, SNX29P2, OR7D2, ORC4, ACBD7, ABO, ASB4, RP11-455G16.1, RP11-308D16.2, RNPC3, MYO1F, C4orf36, ZSCAN30, AC109486.1, ZDHHC15, ZNF233, CYB5R4, ZNF546,
PGM5P2, TMEM45A, VPS36, SCIMP, ZNF585A, ANKRD36BP2, SGK3, NEDD4, PRDM7, LPO, GLB1L3, KPNA5, TIGD1, ZNF471, PDE6A, SETDB2, CATSPER2, GCC2, ZNF506, KMT2C, GPR155, AL023806.1, PCBD2, DPY19L2P2, AGO3,
CYSLTR1, CTD-2311M21.2, AP3B2, TBC1D8B, SPINK9, STK3, PRRG4, ZNF90P1, RP11-526D8.11, ERVW-1, PARP15, RDH16, TTC34, IGFL4, USP15, SCAPER, B4GALNT2, ZFP14, MIPOL1, ZNF562, XRCC2, ZC3H11D, GNAL, CLEC4E, ZNF529,
OGA, MYSM1, RP11-646I6.3, SLC15A2, ANKRD20A19P, ZNF280D, ZNF154, N4BP2L2, ZNF91, ZNF774, PAG1, XKR4, CFLAR, MRPS17P1, FAM228B, PRDM5, DLEU1, PLEKHA5, FAM241A, CCDC169, DYNAP, PLEKHH2, WDPCP, NUDT16L2P, KYNU,
KCNV1, SFT2D2, RP11-124L9.2, ZNF445, CCDC148, ANKRD36, KIAA1328, RP11-453N18.1, RP11-749H20.3, OAZ3, ANKRD12, SSBP2, CYP4F11, SLC68A2P, EFHC1, C12orf76, ATP9B, UTS2B, LCOR, AC093642.5, GPATCH2L, ZNF383, REXO1L1P, TYW5, SNX13,
RGMA, ADAMTSL3, ZNF554, ZNF791, TMEM212, PROM2, FRK, RNF125, FCRL3, KIAA0825, DOCK8, INTU, ZNF655, ZEB2, BCL2, DOCK2, FSIP2, ZNF611, UBN2, CARINH, ZNF382, ZNF136, AC008072.1, RBM39, ZMAT1
